# Mesenchymal cell, Blood vessel

Organism: Mus musculus
Source: CellMarker 2.0
Tissue: Blood vessel
Condition: normal

Marker genes (2):
- Aifm2 (apoptosis-inducing factor, mitochondrion-associated 2): reported as FSP1; experiment (PMID 32373212)
- Soat2 (sterol O-acyltransferase 2): reported as ACAT2; experiment (PMID 32373212)

Cell Ontology: CL:0008019
Papers: Endothelial to mesenchymal transition contributes to nicotine-induced atherosclerosis. Theranostics 2020 (PMID 32373212)
